Organism: Mus musculus
Source: Mouse Genome Informatics, Mammalian Phenotype annotations of single-gene genotypes

Genes whose perturbation gives this phenotype (5):
- Mcm3 (minichromosome maintenance complex component 3): Mcm3<tm1.1Geno>/Mcm3<tm1.1Geno> PMID:26456157
- Plek2 (pleckstrin 2): Plek2<tm1Pji>/Plek2<tm1Pji> PMID:29202466
- Bpgm (2,3-bisphosphoglycerate mutase): Bpgm<m1Pgrs>/Bpgm<m1Pgrs> PMID:32966787
- Fbxo7 (F-box protein 7): Fbxo7<tm1a(EUCOMM)Wtsi>/Fbxo7<tm1a(EUCOMM)Wtsi> PMID:30840666
- Prkab1 (protein kinase, AMP-activated, beta 1 non-catalytic subunit): Prkab1<tm1b(KOMP)Wtsi>/Prkab1<tm1b(KOMP)Wtsi> PMID:27666489

Further genes annotated to more specific terms (92):
Abcg5, Add1, Add2, Ahsp, anem, Ank1, Atad5, Atp4a, Bnip3l, C1ql4, Cbfa2t3, Cd47, Cd59a, Cd59b, Cdk5rap2, Cfh, Chordc1, Dck, Dmtn, E2f4, Epb41, Epb42, Exoc6, f, Fech,
Flvcr1, Foxo3, Ggct, Gpi1, Gprc5c, Gt(ROSA)26Sor, Hba, Hba-a1, Hbb, Hbb-b1, Hk1, Hyal2, Ikzf1, Itgb3, Kel, Kitl, Klf3, Lama4, Lcat, Ldha, Lgmn, Lig1, Man2a1, Mcm4, Mfsd2b,
Mgat2, Mir144, Mir451a, Myb, Myo1e, Nckap1l, Nfe2l2, Nmnat3, Npm1, Pbx4, Pfkm, Pklr, Prdx1, Prdx2, Prkaa1, Prkag1, Prkg1, Pura, Rasa3, Rhbdf1, Rps19, Sgpl1, Slc11a2, Slc20a1, Slc28a1,
Slc4a1, Slc4a4, Smap1, Spta1, Sptb, Steap3, Tiparp, Tmprss6, Tpi1, Tspan33, Tspo2, Ttc7, Ulk1, Uros, Xpo7, Zfp950, Zfpm1

Phenotype: abnormal reticulocyte cell number
altered number of immature (nucleated) erythrocytes
Identifier: MP:0011913
Parent terms: is a abnormal reticulocyte morphology; is a abnormal myeloid cell number
Child terms with annotated genes: reticulocytosis (87); reticulocytopenia (9)
